Organism: Drosophila melanogaster
Source: Gene Ontology annotations
Aspect: molecular function
Evidence codes: IEA electronic annotation

Genes annotated directly (2):
- Fmo-1: enables, IEA
- Fmo-2: enables, IEA

GO term: N,N-dimethylaniline monooxygenase activity
Catalysis of the reaction: N,N-dimethylaniline + NADPH + H+ + O2 = N,N-dimethylaniline N-oxide + NADP+ + H2O.
Identifier: GO:0004499
Synonyms: dimethylaniline monooxygenase (N-oxide-forming) activity; methylphenyltetrahydropyridine N-monooxygenase activity
Parent terms: is a oxidoreductase activity, acting on paired donors, with incorporation or reduction of molecular oxygen, NAD(P)H as one donor, and incorporation of one atom of oxygen
